Disease: autoinflammation with arthritis and dyskeratosis
Species: Homo sapiens
Database: GenCC gene-disease validity submissions
Identifier: MONDO:0060457

Genes (1):
- NLRP1 (NLR family pyrin domain containing 1): limited (semidominant, Ambry Genetics); strong (autosomal recessive, Labcorp Genetics (formerly Invitae)) PMID:27662089 PMID:27965258; strong (autosomal recessive, G2P) PMID:27965258; strong (autosomal recessive, PanelApp Australia) PMID:27662089 PMID:27965258
